TG(15:0/18:3(9Z,12Z,15Z)/18:4(6Z,9Z,12Z,15Z))
Homo sapiens, Harmonizome dataset HMDB Metabolites of Enzymes

Link: http://www.hmdb.ca/metabolites/HMDB43650
Set type: metabolite
Association: protein-metabolite associations by manual literature curation
Measurement: association by literature curation

Genes (34):
- APOA1 (apolipoprotein A1)
- APOA4 (apolipoprotein A4)
- APOA5 (apolipoprotein A5)
- APOB (apolipoprotein B)
- APOC3 (apolipoprotein C3)
- APOE (apolipoprotein E)
- CD36 (CD36 molecule (CD36 blood group))
- CEL (carboxyl ester lipase)
- CES1 (carboxylesterase 1)
- CETP (cholesteryl ester transfer protein)
- CPT1A (carnitine palmitoyltransferase 1A)
- CPT1B (carnitine palmitoyltransferase 1B)
- CPT2 (carnitine palmitoyltransferase 2)
- DGAT1 (diacylglycerol O-acyltransferase 1)
- DGAT2 (diacylglycerol O-acyltransferase 2)
- LIPA (lipase A, lysosomal acid type)
- LIPC (lipase C, hepatic type)
- LIPE (lipase E, hormone sensitive type)
- LIPF (lipase F, gastric type)
- LIPG (lipase G, endothelial type)
- LPL (lipoprotein lipase)
- MGLL (monoglyceride lipase)
- MOGAT1 (monoacylglycerol O-acyltransferase 1)
- MOGAT2 (monoacylglycerol O-acyltransferase 2)
- MOGAT3 (monoacylglycerol O-acyltransferase 3)
- MTTP (microsomal triglyceride transfer protein)
- P4HB (prolyl 4-hydroxylase subunit beta)
- PLB1 (phospholipase B1)
- PNLIP (pancreatic lipase)
- PNLIPRP1 (pancreatic lipase related protein 1)
- PNLIPRP2 (pancreatic lipase related protein 2 (gene/pseudogene))
- PNPLA3 (patatin like domain 3, 1-acylglycerol-3-phosphate O-acyltransferase)
- PNPLA4 (patatin like domain 4, phospholipase and triacylglycerol lipase)
- SLC27A1 (solute carrier family 27 member 1)
